Organism: Rattus norvegicus
Source: Gene Ontology annotations
Aspect: molecular function
Evidence codes: IDA direct assay; IEA electronic annotation; ISO sequence orthology; ISS sequence or structural similarity

Genes annotated directly (3):
- Acsm1 (acyl-CoA synthetase medium-chain family member 1): enables, ISO
- Acsm2 (acyl-CoA synthetase medium-chain family member 2): enables, ISS; IEA
- Acsm4 (acyl-CoA synthetase medium-chain family member 4): enables, IDA PMID:12709059; IEA

GO term: decanoate-CoA ligase activity
Catalysis of the reaction: ATP + decanoate + CoA = AMP + diphosphate + decanoyl-CoA.
Identifier: GO:0102391
Parent terms: is a medium-chain fatty acid-CoA ligase activity
